thoracic segment of trunk
Mus musculus, Alliance of Genome Resources curated wild-type expression

Identifier: EMAPA:35862
Parent terms: part of trunk
Child terms with annotated genes: thoracic segment skeleton (1280); mediastinum (7); thoracic cavity (3); thoracic body wall (17); chest (1); upper back (45); thoracic segment muscle (1); thoracic segment skin (46)
Aspect: anatomical structure
Further genes annotated only to more specific terms: 1316

Genes expressed here (27):
- Adam19 (ADAM metallopeptidase domain 19): (TS22, RT-PCR) PMID:27025388
- Aldh1a3 (aldehyde dehydrogenase family 1, subfamily A3): (TS22, RT-PCR) PMID:27025388
- Bmp4 (bone morphogenetic protein 4): (TS21, RNA in situ) PMID:8651889
- Cd34 (CD34 antigen): (TS21, immunohistochemistry) PMID:7528578
- Cdk13 (cyclin dependent kinase 13): (TS17, knock-in reporter) PMID:39556044; (TS20, knock-in reporter) PMID:39556044
- Cdkn1a (cyclin dependent kinase inhibitor 1A): (TS21, immunohistochemistry) PMID:33575260
- Cracd (capping protein inhibiting regulator of actin): (TS12, RNA in situ) PMID:31234534; (TS14, RNA in situ) PMID:31234534
- Dcn (decorin): (TS24, RNA in situ) PMID:7961765
- Efemp1 (epidermal growth factor-containing fibulin-like extracellular matrix protein 1): (TS15, RNA in situ) PMID:12915309; (TS16, RNA in situ) PMID:12915309
- Fzd2 (frizzled class receptor 2): (TS22, RT-PCR) PMID:27025388
- Gja5 (gap junction protein, alpha 5): (TS22, RNA in situ) PMID:7771689
- Gli3 (GLI-Kruppel family member GLI3): (TS16, western) PMID:27340223
- Hap1 (huntingtin-associated protein 1): (TS23, northern) PMID:10713390
- Hoxc8 (homeobox C8): (TS22, RT-PCR) PMID:27025388
- Mki67 (antigen identified by monoclonal antibody Ki 67): (TS22, immunohistochemistry) PMID:29240780
- Msc (musculin): (TS17, RNA in situ) PMID:9892671
- Nkx2-5 (NK2 homeobox 5): (TS20, western) PMID:20658695
- Pald1 (phosphatase domain containing, paladin 1): (TS22, knock-in reporter) PMID:22354871
- Pax3 (paired box 3): (TS19, knock-in reporter) PMID:15132998
- Pdgfa (platelet derived growth factor, alpha): (TS22, knock-in reporter) PMID:25166724
- Pecam1 (platelet/endothelial cell adhesion molecule 1): (TS21, immunohistochemistry) PMID:33575260
- Prkd1 (protein kinase D1): (TS22, RT-PCR) PMID:27025388
- Ptpn13 (protein tyrosine phosphatase, non-receptor type 13): (TS22, RT-PCR) PMID:27025388
- Runx1 (runt related transcription factor 1): (TS20, RNA in situ) PMID:25468972
- Tgfbi (transforming growth factor, beta induced): (TS22, RT-PCR) PMID:27025388
- Vegfc (vascular endothelial growth factor C): (TS14, RNA in situ) PMID:9794766
- Wt1 (WT1 transcription factor): (TS20, western) PMID:20658695
